# central nervous system neuron differentiation

Organism: Homo sapiens
Source: Harmonizome dataset GO Biological Process Annotations 2025
Set type: biological process
Association: gene-biological process associations from curated gene annotations
Measurement: association by literature curation

The process in which a relatively unspecialized cell acquires specialized features of a neuron whose cell body resides in the central nervous system. (Gene Ontology, GO_0021953)

Genes (47):
- AGTPBP1 (ATP/GTP binding carboxypeptidase 1)
- ATP7A (ATPase copper transporting alpha)
- BRINP1 (BMP/retinoic acid inducible neural specific 1)
- BRINP2 (BMP/retinoic acid inducible neural specific 2)
- BRINP3 (BMP/retinoic acid inducible neural specific 3)
- CBLN1 (cerebellin 1 precursor)
- CEND1 (cell cycle exit and neuronal differentiation 1)
- CSNK1D (casein kinase 1 delta)
- CTNNB1 (catenin beta 1)
- DRAXIN (dorsal inhibitory axon guidance protein)
- FAIM2 (Fas apoptotic inhibitory molecule 2)
- FOXN4 (forkhead box N4)
- FZD1 (frizzled class receptor 1)
- GBA2 (glucosylceramidase beta 2)
- GRID2 (glutamate ionotropic receptor delta type subunit 2)
- ISL1 (ISL LIM homeobox 1)
- KNDC1 (kinase non-catalytic C-lobe domain containing 1)
- LHX1 (LIM homeobox 1)
- LMX1A (LIM homeobox transcription factor 1 alpha)
- LRP6 (LDL receptor related protein 6)
- MAPT (microtubule associated protein tau)
- MDGA1 (MAM domain containing glycosylphosphatidylinositol anchor 1)
- MDGA2 (MAM domain containing glycosylphosphatidylinositol anchor 2)
- METAP2 (methionyl aminopeptidase 2)
- NEUROD1 (neuronal differentiation 1)
- NEUROD4 (neuronal differentiation 4)
- NOVA2 (NOVA alternative splicing regulator 2)
- NPY (neuropeptide Y)
- NR4A2 (nuclear receptor subfamily 4 group A member 2)
- NRXN1 (neurexin 1)
- NTRK2 (neurotrophic receptor tyrosine kinase 2)
- OPHN1 (oligophrenin 1)
- PALS1 (protein associated with LIN7 1, MAGUK p55 family member)
- PHOX2B (paired like homeobox 2B)
- PROX1 (prospero homeobox 1)
- PTF1A (pancreas associated transcription factor 1a)
- RORB (RAR related orphan receptor B)
- RYK (receptor like tyrosine kinase)
- SPOCK1 (SPARC (osteonectin), cwcv and kazal like domains proteoglycan 1)
- TAOK1 (TAO kinase 1)
- WNT1 (Wnt family member 1)
- WNT2 (Wnt family member 2)
- WNT3 (Wnt family member 3)
- WNT3A (Wnt family member 3A)
- WNT5A (Wnt family member 5A)
- WNT9B (Wnt family member 9B)
- ZC4H2 (zinc finger C4H2-type containing)

Link: http://amigo.geneontology.org/amigo/term/GO:0021953
